Phenotype: Nevus flammeus of the forehead
Species: Homo sapiens
Database: Human Phenotype Ontology gene annotations
Description: Naevus flammeus localized in the skin of the forehead.
Identifier: HP:0007413
Synonyms: Port-wine stain on forehead
Parent terms: is a Nevus flammeus

Genes with this phenotype in their diseases (8):
- LBR (lamin B receptor): regressive spondylometaphyseal dysplasia (OMIM:618019, 1/2)
- FRA10AC1 (FRA10A associated CGG repeat 1): neurodevelopmental disorder with growth retardation, dysmorphic facies, and corpus callosum abnormalities (OMIM:620113, 1/5)
- PLP1 (proteolipid protein 1): Pelizaeus-Merzbacher disease in female carriers (ORPHA:280229, occasional)
- ASXL2 (ASXL transcriptional regulator 2): Shashi-Pena syndrome (OMIM:617190, 6/6)
- CDK10 (cyclin dependent kinase 10): Al Kaissi syndrome (OMIM:617694, 3/9)
- CDK13 (cyclin dependent kinase 13): congenital heart defects, dysmorphic facial features, and intellectual developmental disorder (OMIM:617360, 1/7)
- MED25 (mediator complex subunit 25): Basel-Vanagaite-Smirin-Yosef syndrome (ORPHA:464738, very frequent); congenital cataract-microcephaly-nevus flammeus simplex-severe intellectual disability syndrome (OMIM:616449, 5/5)
- RBM8A (RNA binding motif protein 8A): Thrombocytopenia-absent radius syndrome (ORPHA:3320, occasional); thrombocytopenia-absent radius syndrome (OMIM:274000, occasional)
